RIOK2
Homo sapiens, miEAA, miRTarBase mature

microRNAs (6):
- hsa-let-7b-5p
- hsa-miR-100-5p
- hsa-miR-101-3p
- hsa-miR-10a-5p
- hsa-miR-155-5p
- hsa-miR-484
